# fructose-bisphosphate aldolase activity

Organism: Macaca mulatta
Source: Gene Ontology annotations
Aspect: molecular function
Evidence codes: IBA biological aspect of ancestor; IEA electronic annotation

Catalysis of the reaction: beta-D-fructose 1,6-bisphosphate = D-glyceraldehyde 3-phosphate + dihydroxyacetone phosphate.

Genes annotated directly (3):
- ALDOA (aldolase, fructose-bisphosphate A): enables, IEA; IBA
- ALDOC (aldolase, fructose-bisphosphate C): enables, IBA; IEA
- ALDOB (aldolase, fructose-bisphosphate B): enables, IBA; IEA

Identifier: GO:0004332
Parent terms: is a aldehyde-lyase activity
